para-aminobenzoyl-glutamate hydrolase activity
Aspergillus nidulans FGSC A4, Gene Ontology annotations

Catalysis of the reaction: para-aminobenzoyl-glutamate + H2O = para-aminobenzoate + L-glutamate.

Identifier: GO:0071713
Parent terms: is a hydrolase activity, acting on carbon-nitrogen (but not peptide) bonds, in linear amides
Aspect: molecular function
Evidence codes: IBA biological aspect of ancestor

Shown not to apply (2):
- ANIA_06640 (M20 family metallopeptidase): enables, IBA
- ANIA_06462 (M20 family metallopeptidase): enables, IBA
